# Stable angina

Organism: Homo sapiens
Source: Enrichr library DisGeNET
Set type: genes associated with a disease
Resource: https://www.disgenet.org

Genes (75):
ACCS, ACE, ACSS2, ADAMTS4, ADM, ALDH2, ANGPT2, APOA1, APOE, ARG1, BDNF, CCL2, CD14, CD28, CD80, CHDH, CNR1, COL3A1, CRP, CX3CL1, CX3CR1, CXCL10, CXCL12, CXCR4, CYP2C19,
DAPK1, F3, F7, FCGR1A, FETUB, FGF4, FOXP3, GP1BA, GP6, HPSE, IFNG, IGF1, IGF2, IL17A, IL1B, IL2, IL33, IL6, ISYNA1, ITGAM, KLF2, MIR122, MIR126, MMP2, MMP9,
MYD88, NOS2, P2RY12, PCNA, PLA2G15, PLA2G7, PTHLH, PTPN22, REN, SELL, SELP, STAT1, TERT, TGFB1, TIMP1, TLR2, TLR4, TNF, TNFRSF11A, TNFRSF11B, TNFRSF1B, TNFSF14, VEGFA, VPS51, XRCC1
